R6AR
Caenorhabditis elegans, Alliance of Genome Resources curated wild-type expression

Post-embryonic cell of pedigree V6R.pppppaaa, male sensory rays, neuron, striated rootlet.

Identifier: WBbt:0004016
Synonyms: V6R.pppppaaa
Parent terms: is a post-embryonic cell; is a R6A; part of ray 6 right

Genes expressed here (29):
- ins-2 (putative insulin-like peptide beta-type 2): (Nematoda Life Stage, in situ reporter) PMID:11274053
- mab-23 (DM domain-containing protein mab-23): (Nematoda Life Stage, in situ reporter) PMID:12231628
- bbs-5 (BBSome complex member bbs-5): (Nematoda Life Stage, in situ reporter) PMID:15137946
- osm-12 (BBSome complex member bbs-7): (Nematoda Life Stage, in situ reporter) PMID:14520415
- mec-6 (Mechanosensory abnormality protein 6): (Nematoda Life Stage, in situ reporter) PMID:12478294
- osm-5 (Intraflagellar transport protein 88 homolog): (Nematoda Life Stage, immunohistochemistry) PMID:11290289; (Nematoda Life Stage, in situ reporter) PMID:11290289
- ida-1 (Receptor-type tyrosine-protein phosphatase-like ida-1): (Nematoda Life Stage, in situ reporter) PMID:11086294
- arl-6 (ADP-ribosylation factor-like protein 6): (Nematoda Life Stage, in situ reporter) PMID:15314642
- lov-1 (Location of vulva defective 1): (Nematoda Life Stage, in situ reporter) PMID:10517638
- pkd-2 (Polycystin-2): (Nematoda Life Stage, in situ reporter) PMID:11553327; (Nematoda Life Stage, in situ reporter) PMID:18261976; 1 more
- sop-3 (Mediator complex subunit 1;Mediator of RNA polymerase II transcription subunit 1.1): (Nematoda Life Stage, in situ reporter) PMID:11171401
- ceh-13 (Homeobox protein ceh-13): (Nematoda Life Stage, in situ reporter) PMID:12812794
- mab-21 (Protein male abnormal 21): (Nematoda Life Stage, in situ reporter) PMID:11500979
- gly-2 (Alpha-1,6-mannosylglycoprotein 6-beta-N-acetylglucosaminyltransferase): (Nematoda Life Stage, in situ reporter) PMID:11937505
- che-2 (WD_REPEATS_REGION domain-containing protein): (Nematoda Life Stage, in situ reporter) PMID:10518500
- bbs-8 (Tetratricopeptide repeat protein 8): (Nematoda Life Stage, in situ reporter) PMID:14520415
- cho-1 (High-affinity choline transporter 1): (Nematoda Life Stage, in situ reporter) PMID:26705699
- bbs-1 (BBSome complex member BBS1): (Nematoda Life Stage, in situ reporter) PMID:14520415
- bbs-2 (BBSome complex member bbs-2): (Nematoda Life Stage, in situ reporter) PMID:14520415
- unc-47 (Vesicular GABA transporter): (Nematoda Life Stage, in situ reporter) PMID:27740909
- arl-13 (ADP-ribosylation factor-like protein 13B): (Nematoda Life Stage, in situ reporter) PMID:15314642
- eat-20 (Abnormal pharyngeal pumping eat-20): (Nematoda Life Stage, immunohistochemistry) PMID:10655217
- ldb-1 (LIM domain-binding protein 1;LIM interaction domain-containing protein): (Nematoda Life Stage, in situ reporter) PMID:10993673
- che-13 (Intraflagellar transport protein che-13): (Nematoda Life Stage, in situ reporter) PMID:12651157
- unc-130 (Forkhead box protein unc-130): (Nematoda Life Stage, in situ reporter) PMID:11018016
- unc-17 (Vesicular acetylcholine transporter unc-17): (Nematoda Life Stage, in situ reporter) PMID:26705699
- mab-3 (Protein male abnormal 3): (Nematoda Life Stage, in situ reporter) PMID:11003845
- mab-20 (Semaphorin-2A): (Nematoda Life Stage, in situ reporter) PMID:10648234
- dmd-3 (Doublesex- and mab-3-related transcription factor dmd-3): (Nematoda Life Stage, in situ reporter) PMID:18550714
